Organism: Homo sapiens
Source: Human Phenotype Ontology gene annotations

Genes with this phenotype in their diseases (1):
- COL11A1 (collagen type XI alpha 1 chain): Marshall syndrome (OMIM:154780)

Phenotype: Small distal femoral epiphysis
Reduced size of the Distal epiphysis of femur.
Identifier: HP:0012283
Synonyms: Small end part of outermost thighbone
Parent terms: is a Abnormality of the distal femoral epiphysis
